Organism: Homo sapiens
Source: Gene Ontology annotations
Aspect: biological process
Evidence codes: IBA biological aspect of ancestor; IDA direct assay; IEA electronic annotation; TAS traceable author statement

Genes annotated directly (6):
- HYAL1 (hyaluronidase 1): involved in, TAS; IEA
- GALNS (galactosamine (N-acetyl)-6-sulfatase): involved in, IDA PMID:18285341
- HYAL4 (hyaluronidase 4): involved in, IDA PMID:19889881; TAS
- GUSB (glucuronidase beta): involved in, IBA; IEA
- HEXB (hexosaminidase subunit beta): involved in, IEA
- ARSB (arylsulfatase B): involved in, IDA PMID:18285341

GO term: chondroitin sulfate proteoglycan catabolic process
The chemical reactions and pathways resulting in the breakdown of chondroitin sulfate proteoglycans, which consist of a core protein linked to a chondroitin sulfate glycosaminoglycan. The chondroitin sulfate chain is composed of the repeating disaccharide unit beta-(1,4)-D-glucuronic acid-beta-(1,3)-N-acetyl-D-galactosamine, the latter of which can be O-sulfated.
Identifier: GO:0030207
Synonyms: chondroitin sulfate breakdown; chondroitin sulfate catabolism; chondroitin sulfate degradation; chondroitin sulphate catabolic process; chondroitin sulphate catabolism
Parent terms: is a proteoglycan catabolic process; is a chondroitin sulfate proteoglycan metabolic process
